Compound: Silybin
Species: Homo sapiens
Database: DSigDB
Evidence: PubChem bioassay activity

Targets (12):
- EHMT2 (euchromatic histone lysine methyltransferase 2): Potency 50.1187 uM
- AHR (aryl hydrocarbon receptor): AhR Potency (uM) 36.3021 uM
- ALDH1A1 (aldehyde dehydrogenase 1 family member A1): Potency 14.1254 uM
- GFER (growth factor, augmenter of liver regeneration)
- MRGPRX1 (MAS related GPR family member X1)
- HSPB1 (heat shock protein family B (small) member 1): Ratio Potency (uM) 33.4889 uM
- LYPLA1 (lysophospholipase 1)
- LYPLA2 (lysophospholipase 2)
- TDP1 (tyrosyl-DNA phosphodiesterase 1): Potency 16.7889 uM; Potency 12.9953 uM; Potency 20.5962 uM
- CYP3A4 (cytochrome P450 family 3 subfamily A member 4): Potency 10.0 uM; Potency 12.5893 uM
- PTGER2 (prostaglandin E receptor 2)
- GMNN (geminin DNA replication inhibitor): Potency 25.929 uM
